# DG(24:0/0:0/22:5n3)

Organism: Homo sapiens
Source: Harmonizome dataset HMDB Metabolites of Enzymes
Set type: metabolite
Association: protein-metabolite associations by manual literature curation
Measurement: association by literature curation

Genes (108):
ROCK2, DGKK, PLPP3, CDC42BPB, AWAT2, KSR1, CDS2, PLCB3, SGMS1, PITPNM1, PLCD3, PLCB1, KSR2, RASSF1, UNC13B, MOGAT3, PLCE1, SGMS2, RAPGEF2, PNLIPRP2, PRKCI, DGKA, PNLIPRP1, PRKCG, PLCD4,
PLEKHM3, VAV2, PRKCA, DGAT2, CDIPT, PNPLA4, AWAT1, CEL, CDC42BPG, DGAT1, CIT, RASGRP4, CDC42BPA, DGKD, DAGLB, PLCB4, PRKD1, DAGLA, PRKCB, PNLIP, DGAT2L6, PLCG2, ARHGEF2, TNS2, BRAF,
DEF8, SLC27A1, ARHGEF28, DGKQ, PGS1, ARHGAP45, ROCK1, PLCB2, DGKB, PLEKHM1, GMIP, PRKCD, UNC13C, PRKD3, PLPP1, AGK, LIPE, TRPC7, PLCZ1, PRKD2, LIPG, PRKCQ, STAC3, DGKH, MYO9B,
LIPF, UNC13A, GAL3ST1, PRKCE, RASGRP2, PLPP2, AKAP13, VAV3, RAF1, ARHGAP29, PRKCZ, DGKG, PLCG1, RASGRP1, LPL, PNPLA2, PNPLA3, ARAF, PLCH2, PCYT1A, MOGAT2, CHPT1, PLCD1, TRPC6, LIPC,
CDS1, PNLIPRP3, PLCH1, DGKI, MOGAT1, DGKE, TRPC3, PRKCH

Link: http://www.hmdb.ca/metabolites/HMDB56132
